# Vacuolar membrane

Organism: Homo sapiens
Source: Enrichr library Jensen COMPARTMENTS
Set type: proteins located in a subcellular compartment
Resource: http://compartments.jensenlab.org/

Genes (591):
ABCA2, ABCA5, ABCA7, ABCB6, ABCB9, ABCC10, ABCD4, ACAP1, ACAP2, ACP2, ACP3, ADAM30, AHNAK, AMN, ANKFY1, ANPEP, ANTXR1, ANTXR2, ANXA1, ANXA2, ANXA6, ANXA8, ANXA8L1, AP1B1, AP1G1,
AP1G2, AP1M1, AP1M2, AP1S1, AP1S2, AP1S3, AP2A1, AP2A2, AP2B1, AP2M1, AP2S1, AP3B1, AP3D1, AP3M1, AP5B1, AP5M1, AP5S1, APOB, APPL1, APPL2, ARF6, ARHGAP32, ARL8A, ARL8B, ARRB1,
ATG14, ATG16L1, ATG16L2, ATG9A, ATP11A, ATP11B, ATP11C, ATP13A2, ATP6AP1, ATP6V0A1, ATP6V0A2, ATP6V0A4, ATP6V0B, ATP6V0C, ATP6V0D1, ATP6V0D2, ATP6V0E1, ATP6V0E2, ATP6V1A, ATP6V1B1, ATP6V1B2, ATP6V1C1, ATP6V1C2, ATP6V1D, ATP6V1E1,
ATP6V1F, ATP6V1G1, ATP6V1G2, ATP6V1G3, ATP6V1H, ATP9A, ATRAID, AZU1, BACE1, BECN1, BLOC1S1, BLOC1S2, BOK, BORCS5, BORCS6, BORCS7, BORCS8, BORCS8-MEF2B, C3W5P5, CALCOCO2, CAV1, CCZ1, CCZ1B, CD14, CD164,
CD1A, CD1B, CD1C, CD1D, CD207, CD300LG, CD320, CD63, CD68, CD74, CD8B, CFTR, CHMP1A, CHMP1B, CHMP2A, CHMP2B, CHMP3, CHMP4A, CHMP4B, CHMP4C, CHMP5, CHMP6, CHMP7, CLCN3, CLCN4,
CLCN5, CLCN6, CLCN7, CLEC16A, CLIP3, CLN3, CLN5, CLTA, CLTC, CLVS1, CLVS2, COL6A1, COMMD1, CP, CPTP, CTNS, CUBN, CYB561A3, DAB2, DAGLB, DCSTAMP, DEPDC5, DIO3, DKK1, DNAJC13,
DNAJC5, DPP4, DRAM1, DRAM2, DTNBP1, E9PJC4, ECE1, EEA1, EEF1A1, EEF1A2, EGF, EGFR, EHD1, EHD2, EHD3, EHD4, ELAPOR1, ENPEP, ENPP1, ENTPD4, EPHA4, EPHA8, EPHB1, EPS15, ERBB2,
EVA1A, FCGR1A, FCGR1BP, FGD2, FIG4, FLOT1, FZD5, GAA, GABARAP, GABARAPL1, GABARAPL2, GABARAPL3, GALNTL5, GBA1, GDAP2, GFAP, GGA1, GGA2, GGA3, GLMP, GNA11, GNAI1, GNAI3, GNAQ, GNB1,
GNB2, GNB4, GNPNAT1, GOLIM4, GOPC, GOSR2, GPLD1, GPR137B, GPR143, GRB14, HGS, HGSNAT, HLA-A, HLA-B, HLA-C, HLA-DMA, HLA-DMB, HLA-DOA, HLA-DOB, HLA-DPA1, HLA-DPB1, HLA-DQA2, HLA-DRA, HLA-DRB1, HLA-DRB5,
HLA-E, HLA-F, HLA-G, HM13, HPS6, HPSE, HSD17B6, HSP90AB1, HSPA8, IFITM3, IGF2R, IKBKE, INPP5B, INPP5F, INSR, IRAK1, IRAK2, IRAK4, IRF7, IRGM, ITM2B, ITM2C, KCNH1, KIAA0319, KIF13A,
KIF16B, KREMEN2, KXD1, LAMP1, LAMP2, LAMP3, LAMP5, LAMTOR1, LAMTOR2, LAMTOR3, LAMTOR4, LAMTOR5, LAPTM5, LDLR, LDLRAD4, LEPROT, LITAF, LLGL1, LMBRD1, LNPEP, LRP1, LRP2, LRP6, LTV1, LY96,
M6PR, MAP1LC3A, MAP1LC3B, MAP1LC3B2, MAP1LC3C, MAP3K7, MARCHF1, MARCHF2, MARCHF3, MARCHF8, MARCHF9, MCOLN1, MEAK7, MFSD12, MFSD8, MICALL1, MIOS, MITD1, MMD, MMGT1, MRC1, MTMR2, MTMR4, MTOR, MVB12A,
MVB12B, MYD88, MYL11, MYO1B, MYO6, MYO7A, NAPA, NAPB, NAPG, NCF4, NCSTN, NDFIP1, NDFIP2, NDRG1, NEU1, NPC1, NSF, NSG2, NTRK1, NTRK2, OCA2, OCRL, OSBPL11, OSBPL1A, OSBPL9,
OSTM1, P2RX4, PACSIN2, PARM1, PCYOX1, PCYOX1L, PGAP6, PI4K2A, PIKFYVE, PIP4P1, PIP4P2, PLA2G4B, PLA2G4E, PLA2G4F, PLD1, PLEKHB2, PLEKHF1, PLEKHF2, PLEKHM1, PLEKHM2, PLIN3, PMEL, PMEPA1, PML, PNPLA7,
PRAF2, PSAP, PSEN1, RAB10, RAB11A, RAB11B, RAB11FIP2, RAB11FIP3, RAB11FIP4, RAB11FIP5, RAB12, RAB13, RAB14, RAB15, RAB17, RAB21, RAB22A, RAB23, RAB27A, RAB27B, RAB2A, RAB35, RAB5A, RAB5B, RAB5C,
RAB7A, RAB8A, RABEPK, RAC1, RAP2A, RAP2B, RAP2C, RBSN, RCC2, RDH14, REP15, RET, RFFL, RHEB, RHOB, RHOD, RHOV, RILP, RMC1, RNF13, RNF152, RPN2, RPS27A, RPTOR, RRAGA,
RRAGB, RRAGC, RRAGD, RUFY1, SBF2, SCAMP2, SCAMP5, SCARB1, SCARB2, SCYL2, SH3GL1, SH3GL3, SH3GLB1, SIDT2, SLA2, SLC11A1, SLC11A2, SLC12A4, SLC15A3, SLC15A4, SLC17A5, SLC22A17, SLC26A11, SLC26A7, SLC29A3,
SLC2A8, SLC30A2, SLC30A3, SLC30A4, SLC35F6, SLC36A1, SLC38A9, SLC39A4, SLC3A1, SLC44A2, SLC48A1, SLC49A4, SLC66A1, SLC66A1LP, SLC6A4, SLC7A14, SLC9A6, SLC9A7, SLC9A9, SNAP29, SNAPIN, SNF8, SNX1, SNX10, SNX13,
SNX14, SNX16, SNX17, SNX18, SNX19, SNX2, SNX20, SNX21, SNX25, SNX27, SNX3, SNX4, SNX5, SNX6, SNX8, SORT1, SPG11, SPG21, SPHK2, SPNS1, SPNS2, SPNS3, SPPL2A, SPPL2C, SPPL3,
STAM, STAM2, STARD3, STARD3NL, STEAP1, STEAP2, STEAP3, STK11IP, STX12, STX17, STX7, STX8, SUN2, SYNDIG1, SYT5, SYT7, TAB1, TAB2, TAB3, TBC1D5, TBK1, TCIRG1, TECPR1, TF, THBD,
TICAM1, TICAM2, TLR3, TLR4, TLR7, TLR8, TLR9, TM6SF1, TM9SF1, TM9SF2, TMBIM1, TMEM106B, TMEM138, TMEM150C, TMEM163, TMEM165, TMEM175, TMEM184A, TMEM192, TMEM59, TMEM63A, TMEM74, TMEM79, TMEM9, TMEM9B,
TOM1L1, TPCN1, TPCN2, TRAF6, TRIM23, TRPM2, TSG101, TSPAN1, TSPAN15, TYRP1, UBA52, UBAP1, UBAP1L, UBB, UBC, UBE2D3, ULK1, USP8, VAC14, VAMP7, VAMP8, VASN, VMP1, VPS16, VPS18,
VPS25, VPS26A, VPS28, VPS29, VPS33A, VPS33B, VPS35, VPS36, VPS37A, VPS37B, VPS37C, VPS37D, VPS39, VPS41, VPS45, VPS4A, VPS4B, VPS52, VPS53, VTA1, VTI1A, VTI1B, WASH4P, WASH6P, WASHC2A,
WASHC2C, WDFY3, WDR11, WDR41, WDR44, WDR83, WIPI1, WLS, WNT3A, ZDHHC2, ZFYVE16, ZFYVE26, ZFYVE27, ZFYVE28, ZFYVE9, ZNRF2
